negative regulation of DNA recombination at telomere
Candida albicans SC5314, Gene Ontology annotations

Any process that stops, prevents, or reduces the frequency, rate or extent of genetic recombination within the telomere.

Identifier: GO:0048239
Synonyms: down regulation of telomeric recombination at telomere; down-regulation of telomeric recombination at telomere; downregulation of telomeric recombination at telomere; negative regulation of telomeric recombination at telomere; suppression of telomeric recombination at telomere
Parent terms: is a negative regulation of DNA recombination; is a regulation of DNA recombination at telomere
Aspect: biological process
Evidence codes: IMP mutant phenotype

Genes annotated directly (1):
- SIR2 (Sir2p): acts upstream of or within, IMP PMID:27369382
